GO term: myelin maintenance
Species: Sus scrofa
Database: Gene Ontology annotations
Description: The process of preserving the structure and function of mature myelin. This includes maintaining the compact structure of myelin necessary for its electrical insulating characteristics as well as the structure of non-compact regions such as Schmidt-Lantermann clefts and paranodal loops. This does not include processes responsible for maintaining the nodes of Ranvier, which are not part of the myelin sheath.
Identifier: GO:0043217
Synonyms: myelin sheath maintenance
Parent terms: is a plasma membrane organization; part of myelination
Child terms with annotated genes: central nervous system myelin maintenance (2); peripheral nervous system myelin maintenance (4)
Aspect: biological process
Evidence codes: IEA electronic annotation

Genes annotated directly (3):
- ABCD1 (ATP binding cassette subfamily D member 1): involved in, IEA
- ABCD2 (ATP binding cassette subfamily D member 2): involved in, IEA
- DEGS1 (delta 4-desaturase, sphingolipid 1): involved in, IEA

Further genes annotated to more specific terms (6):
CLU, FA2H, NDRG1, PALS1, PRX, SOD1
